Gene list: Leprosy
Species: Homo sapiens
Database: Harmonizome dataset dbGAP Gene-Trait Associations
Description: A chronic granulomatous infection caused by MYCOBACTERIUM LEPRAE. The granulomatous lesions are manifested in the skin, the mucous membranes, and the peripheral nerves. Two polar or principal types are lepromatous and tuberculoid. (Experimental Factor Ontology, EFO_0001054)
Set type: trait
Association: gene-trait associations curated from genetic association studies
Measurement: genetic association by data aggregation from genome-wide association and other genetic association studies

Genes (25):
LACC1, TNFSF15, HLA-DRB1, RIPK2, ADGB, HLA-DQB1, CCDC122, COA1, PKD1L1-AS1, PKD1L1, HLA-C, HLA-DRA, HLA-DOB, WASF5P, TAP2, ALS2CL, PSORS1C1, ARHGEF28, C6orf15, RPS6KA4, MAP4K2, MEN1, CDC42BPG, VARS2, GNG2
